# glycerol kinase deficiency

Organism: Homo sapiens
Source: Alliance of Genome Resources disease annotations
Evidence codes: IAGP association of genotype and phenotype; IEA electronic annotation

An inherited metabolic disorder characterized_by wide range of phenotypic variability; patients can have severe metabolic and CNS abnormalities, while others possess hyperglycerolemia and glyceroluria with no other apparent phenotype and that has material basis in mutation in the GK gene on chromosome Xp21.

Associated genes (3):
- GK (glycerol kinase): implicated via orthology, IEA based on Gk (Mmu), Gk1 (Dme), R11F4.1 (Cel) | implicated, IAGP PMID:9719371; IAGP
- GK2 (glycerol kinase 2): implicated via orthology, IEA based on Gk1 (Dme), Gk2 (Dme), R11F4.1 (Cel)
- GK3 (glycerol kinase 3): implicated via orthology, IEA based on Gk (Mmu), Gk1 (Dme), Gk2 (Dme), R11F4.1 (Cel)

Identifier: DOID:0060363
Synonyms: DEFICIENCY OF GLYCEROL KINASE; GK1 deficiency; GKD; GK deficiency; hyperglycerolemia
Parent terms: is a carbohydrate metabolic disorder
